Organism: Candida albicans SC5314
Source: Gene Ontology annotations
Aspect: cellular component
Evidence codes: IBA biological aspect of ancestor

Genes annotated directly (2):
- CAALFM_C108610CA (uncharacterized protein): part of, IBA
- CAALFM_C301540WA (uncharacterized protein): part of, IBA

Further genes annotated to more specific terms (62):
ALI1 ATP1 ATP16 ATP17 ATP2 ATP4 ATP6 ATP7 ATP8 ATP9 CAALFM_C100700WA CAALFM_C101010WA CAALFM_C103940WA CAALFM_C108080CA CAALFM_C108930CA CAALFM_C109020WA CAALFM_C201690WA CAALFM_C205760CA CAALFM_C207550WA CAALFM_C208650WA CAALFM_C208900WA CAALFM_C302190CA CAALFM_C303340CA CAALFM_C602740WA CAALFM_C604250WA
CAALFM_C701160CA CAALFM_C703880CA CAALFM_CR01300WA CAALFM_CR02620CA CAALFM_CR10280WA COB COX1 COX13 COX2 COX3a COX3b COX5 COX6 CYT1 FESUR1 MCI4 NAD1 NAD2 NAD3 NAD4 NAD4L NAD5 NAD6 NDH51 NUC2
NUO1 NUO3 NUO4 QCR2 QCR6 QCR7 QCR8 QCR9 RIP1 SDH1 SDH12 SDH4

GO term: respiratory chain complex
Any protein complex that is part of a respiratory chain.
Identifier: GO:0098803
Synonyms: respirasome
Parent terms: is a protein-containing complex
Child terms with annotated genes: proton-transporting ATP synthase complex (9); respiratory chain complex I (30); respiratory chain complex II (succinate dehydrogenase) (5); respiratory chain complex III (8); respiratory chain complex IV (12)
